cardiac muscle cell fate commitment
Sus scrofa, Gene Ontology annotations

The commitment of cells to specific cardiac muscle cell fates and their capacity to differentiate into cardiac muscle cells. Cardiac muscle cells are striated muscle cells that are responsible for heart contraction.

Identifier: GO:0060923
Synonyms: cardiomyocyte cell fate commitment; heart muscle cell fate commitment
Parent terms: is a muscle cell fate commitment; is a cardiac cell fate commitment; part of cardiac muscle cell differentiation
Child terms with annotated genes: cardiac pacemaker cell fate commitment (2)
Aspect: biological process
Evidence codes: IEA electronic annotation

Genes annotated directly (1):
- WNT3A (Wnt family member 3A): involved in, IEA

Further genes annotated to more specific terms (2):
- TBX18 (T-box transcription factor 18)
- TBX5 (T-box transcription factor 5)
